# Rybp (RING1 and YY1 binding protein)

Organism: Mus musculus
Source: TransmiR v3, ChIP-seq

Level 1: binding at a predicted promoter (80):
- mmu-mir-101c
- mmu-mir-1192
- mmu-mir-1199
- mmu-mir-12180
- mmu-mir-12187
- mmu-mir-12188
- mmu-mir-12192
- mmu-mir-12193
- mmu-mir-12194
- mmu-mir-12197
- mmu-mir-12201
- mmu-mir-1231
- mmu-mir-124-2
- mmu-mir-135b
- mmu-mir-17
- mmu-mir-18a
- mmu-mir-1901
- mmu-mir-1902
- mmu-mir-1927
- mmu-mir-1932
- mmu-mir-1933
- mmu-mir-1967
- mmu-mir-196a-1
- mmu-mir-1970b
- mmu-mir-19a
- mmu-mir-19b-1
- mmu-mir-20a
- mmu-mir-21a
- mmu-mir-26b
- mmu-mir-3057
- mmu-mir-3064
- mmu-mir-3075
- mmu-mir-3081
- mmu-mir-3093
- mmu-mir-342
- mmu-mir-346
- mmu-mir-3473c
- mmu-mir-383
- mmu-mir-483
- mmu-mir-497b
- mmu-mir-5131
- mmu-mir-5615-1
- mmu-mir-5627
- mmu-mir-592
- mmu-mir-6236
- mmu-mir-6335
- mmu-mir-6347
- mmu-mir-6369
- mmu-mir-6403
- mmu-mir-6409
- mmu-mir-672
- mmu-mir-688
- mmu-mir-6896
- mmu-mir-690
- mmu-mir-6930
- mmu-mir-6941
- mmu-mir-6944
- mmu-mir-695
- mmu-mir-6956
- mmu-mir-6991
- mmu-mir-7021
- mmu-mir-705
- mmu-mir-7065
- mmu-mir-7224
- mmu-mir-7227
- mmu-mir-7243
- mmu-mir-744
- mmu-mir-760
- mmu-mir-7657
- mmu-mir-7658
- mmu-mir-7671
- mmu-mir-8104
- mmu-mir-8105
- mmu-mir-8108
- mmu-mir-8109
- mmu-mir-8114
- mmu-mir-9-1
- mmu-mir-9-3
- mmu-mir-92a-1
- mmu-mir-9b-1

Level 2: binding at a promoter supported by high-throughput data (163):
mmu-mir-466a, mmu-mir-466f-1, mmu-mir-467a-10, mmu-mir-466f-2, mmu-mir-3535, mmu-mir-467a-4, mmu-mir-7003, mmu-mir-466b-5, mmu-mir-6979, mmu-mir-7677, mmu-mir-7231, mmu-mir-466d, mmu-mir-5130, mmu-mir-5101, mmu-mir-3108, mmu-mir-7115, mmu-mir-1930, mmu-mir-6359, mmu-mir-6897, mmu-mir-669a-4, mmu-mir-669a-11, mmu-mir-29b-2, mmu-mir-466g, mmu-mir-6977, mmu-mir-7037,
mmu-mir-873a, mmu-mir-669a-1, mmu-mir-6993, mmu-mir-467d, mmu-mir-128-1, mmu-mir-29c, mmu-mir-669o, mmu-mir-669d, mmu-mir-6984, mmu-mir-7665, mmu-mir-669m-2, mmu-mir-297a-3, mmu-mir-466b-2, mmu-mir-7a-1, mmu-mir-6988, mmu-mir-669a-10, mmu-mir-466c-2, mmu-mir-669p-1, mmu-mir-669i, mmu-mir-467a-3, mmu-mir-297a-2, mmu-mir-30a, mmu-mir-466e, mmu-mir-466l, mmu-mir-6909,
mmu-mir-466h, mmu-mir-3069, mmu-mir-615, mmu-mir-7219, mmu-mir-669p-2, mmu-mir-669h, mmu-mir-6905, mmu-mir-669m-1, mmu-mir-297a-4, mmu-mir-467e, mmu-mir-6901, mmu-mir-466b-8, mmu-mir-423, mmu-mir-491, mmu-mir-3084-2, mmu-mir-669e, mmu-mir-6371, mmu-mir-466o, mmu-mir-30c-2, mmu-mir-669a-3, mmu-mir-6959, mmu-mir-6971, mmu-mir-297c, mmu-mir-467a-8, mmu-mir-6935,
mmu-mir-669k, mmu-mir-7068, mmu-mir-669l, mmu-mir-6900, mmu-mir-669a-7, mmu-mir-193a, mmu-mir-5709, mmu-mir-466m, mmu-mir-466b-3, mmu-mir-6986, mmu-mir-6970, mmu-mir-466n, mmu-mir-1291, mmu-mir-1929, mmu-let-7g, mmu-mir-6966, mmu-mir-6967-1, mmu-mir-466b-1, mmu-mir-467a-7, mmu-mir-466c-1, mmu-mir-340, mmu-mir-876, mmu-mir-669d-2, mmu-mir-5710, mmu-mir-7675,
mmu-mir-124-3, mmu-mir-6898, mmu-mir-466b-6, mmu-mir-467a-9, mmu-mir-467b, mmu-mir-6967-2, mmu-mir-669j, mmu-mir-669c, mmu-mir-31, mmu-mir-467a-1, mmu-mir-7663, mmu-mir-6916, mmu-mir-6996, mmu-mir-6952, mmu-mir-669a-5, mmu-mir-669a-2, mmu-mir-7662, mmu-mir-669a-12, mmu-mir-5619, mmu-mir-669a-6, mmu-mir-466p, mmu-mir-5624, mmu-mir-149, mmu-mir-669f, mmu-mir-6516,
mmu-mir-7648, mmu-mir-6973b, mmu-mir-669a-9, mmu-mir-6931, mmu-mir-7041, mmu-mir-466b-7, mmu-mir-345, mmu-mir-7033, mmu-mir-3060, mmu-mir-466b-4, mmu-mir-467a-5, mmu-mir-6904, mmu-mir-466c-3, mmu-mir-7074, mmu-mir-669a-8, mmu-mir-6951, mmu-mir-669b, mmu-mir-1981, mmu-mir-181c, mmu-mir-181d, mmu-mir-3971, mmu-mir-669g, mmu-mir-466f-3, mmu-mir-297b, mmu-mir-7057,
mmu-mir-6958, mmu-mir-6955, mmu-mir-467c, mmu-mir-331, mmu-mir-467a-2, mmu-mir-6418, mmu-mir-7090, mmu-mir-7674, mmu-mir-6908, mmu-mir-6913, mmu-mir-7042, mmu-mir-467a-6, mmu-mir-7666
